# abnormality of the face

Organism: Homo sapiens
Source: Harmonizome dataset GWASdb SNP-Phenotype Associations
Set type: phenotype
Association: gene-phenotype associations by manual GWAS curation
Measurement: genetic association by data aggregation from genome-wide association and other genetic association studies

An abnormality of the face. (Human Phenotype Ontology, HP_0000271)

Genes (794):
TAS2R38, FGFR2, ADK, CHRNA3, CACNA1S, KITLG, HMGA2, RAD51B, MSMB, SMAD7, CDK10, HYKK, ALDH2, ADH1B, ITGA6, MSRB3, ARID5B, IGF2BP1, IRF4, CSMD1, BMP4, BBS9, IKZF1, TEX14, PRH1-PRR4,
HNF1B, CDKN2B-AS1, RTEL1, BARD1, TERT, RBFOX1, THADA, JAM3, PAX3, CACNB2, OPN1SW, PIGU, PDLIM5, CASC15, NR5A2, TYR, KCNMB2, BAK1, PTPRT, RHPN2, C14orf93, CTNND2, FMN1, GABBR1, LOC643542,
NTN1, LOC338667, RNF43, CYRIA, PROM1, IRF6, ABCA4, PADI6, APOM, DLEU7, CTBP2, PRKG1, LINC03122, NELL1, EXOC2, MAP3K7CL, FRMD4A, NKAIN3, TENM2, FHIT, RPS6KA2, SHTN1, HSF5, GRIK1, POLR1HASP,
RYR2, DLGAP1, EDA, JAZF1, UTP25, PBX1, ST6GALNAC3, IGF2R, ABCB5, OPCML, PSCA, ACOXL, CLPTM1L, PLPPR5, EEFSEC, NLGN1, ITGA8, POU2AF3, SLC22A3, NDUFA10, SP140, EMBP1, PTPRD, PARD3, LMTK2,
MACROD2, TNFRSF19, FARP2, PLA2G6, MAST4, GRID1, ZFHX3, LSP1, LRP1B, MVB12B, EPB41L4A, COL25A1, PRKD2, TANC2, SYT14, BMP6, LOC284294, GLT6D1, GPR39, PAX7, NAALADL2, EHBP1, TRAF3IP3, NPAS3, GLIS3,
LYZL2, SOX5, MAGI2, MECOM, CDH1, PHLDB1, LINGO2, DDX39B, ZNF618, MYOM2, CACNA2D3, KCNMA1, DOCK8, PLXDC2, RNF146, ASTN2, SRGAP3, SLIT3, ADTRP, TMTC2, EML6, PHACTR2, ABCG2, ITGA9, WDR4,
NDUFV3, MAP1LC3B2, COL1A1, DAAM2, GLI2, SKA2, CLEC5A, PIP5K1B, GABRP, CDKN3, MT1A, ST18, IFFO2, CEBPE, ADAMTS3, RAB3C, CUBN, MRPL47, ACTL6A, NDUFB5, USP8, ZNF230, TTLL12, MTAP, AGBL1,
MDH1B, TNRC6B, SEMA4D, AGK, ARHGAP29, ATXN7L1, DENND11, EDAR, HS3ST4, SH3BP4, SCUBE1, NKAIN2, TXNDC16, ADGRE1, EPHA3, MPPED2, ENTPD6, CLEC16A, FILIP1L, ZIC2, TGM5, BIRC5, ACTA2, BLTP3A, LINC00299,
COL8A1, EIPR1, TTC27, CHODL, BIVM, CDK1, FBXO38, WDR73, BOC, AAMP, TIMP2, GLI3, CTDSPL, NT5DC1, ARHGAP8, ABCC4, OTOF, UCK2, SIDT1, LBP, THSD4, BEST3, LINC00486, CES4A, RUNDC1,
ROBO2, PCDH7, UHRF2, PKHD1, ELF4, ACOT12, ACTN2, RBMS3, KCNE4, HAPLN1, PAK1, PCDH9, CEP15, LTBP1, DOCK2, ALCAM, CTNNA3, TBC1D1, ROCK1P1, ST20, RASGRF2, CPEB1, ACTN1, DYM, IL17D,
ERC2, NXPH1, TCP11L1, MTUS1, ARHGAP27P1, KCNK10, PLEKHM1P1, TTR, SDCCAG8, SLC25A10, TSLP, ETNK2, CAMTA1, ZNF579, PSMA8, TGIF1, CHST9, SCN2A, KCNJ16, ERGIC1, CADM1, CCDC38, SYT17, KLHL1, VAT1,
NTRK2, KDM4B, CCDC13, CAV2, FBN1, LOC100132731, HYCC1, ATXN3, NPAP1, CLIC6, PAX5, NCKAP5, GFPT2, SNED1, PHF21A, SCN9A, MYO16, ABCA1, PVALB, PPM1E, RAD51C, CHD1L, SPATA22, MTMR4, GPN1,
GRM7, IL1RAP, KCNH1, THSD7B, APBB2, IQSEC1, FOXA1, CHUK, LONP2, CDH13, HS6ST2, FAM135B, HCN1, SMURF2, HLA-DOA, PIK3C2G, BMPER, UST, MAP2, RSPH4A, CFAP299, STARD8, HS3ST3A1, FRMD3, C3orf52,
FER1L5, PRKCQ, RNF150, CACNA2D4, CYLD, PRSS23, OR5AR1, PARD6B, PRRT3, CNTNAP2, SMCO4, PRTG, PPP2R5C, TCF20, DEGS2, NCOR2, ATAD3B, CACNA1D, SLC8A1, GRIN2B, TRAPPC11, RGS6, OR8U3, MAP3K9, TRIO,
ZHX3, GABBR2, CDHR1, ALG14, KLHL26, NINJ2, LVRN, SYNE1, CD247, ANKRD18CP, MBTPS1, USP31, LAMA1, FANCE, EVA1A, A1CF, ERBB2, NTNG1, GRM4, FAM227B, TSHR, SEC16A, POU5F1, LUZP2, RBM20,
TCP11L2, PDE3B, GPR137C, ZNF608, FGFBP1, AK9, FHOD3, MUC12, OFCC1, PCDH15, TKT, NFRKB, MUSK, LINC00536, PPP4R4, FRYL, PALLD, GRM5, PLEKHH1, NOL4, KALRN, PRKAG2, ANK3, CNTN6, ENO4,
OR9G1, HCG9, LINC00578, TMC3, PRICKLE1, SCG5, PLCG1, SLC35D1, MTSS1, GFRA1, NCOA2, SMTNL2, CLRN3, CLYBL, SKINT1L, PMM2, TAP2, SPOCK3, TIMM44, MUC4, DLG2, KIF6, PID1, CEMIP, HSP90AB1,
ARHGEF33, PTGER3, PLLP, SULF1, ITGAV, SUGP2, SMARCA2, PTPRM, EVL, OLFML2B, DLC1, GIPC3, TP63, HLA-F, CYP4Z1, SORBS2, DLG1, BRINP3, MSX2, KREMEN1, PDE10A, PLXNA4, ANXA6, SCN10A, PPM1H,
SPACA3, SECISBP2L, RNF44, RUNX3, PIK3R5, NRG1, LIMCH1, SCARA5, SHROOM3, GRIK4, SGMS1, SAP30BP, PDGFRB, CDK13, ZNF385B, MIR31HG, PHLDB2, TAS2R19, KCNE1, SLC35F4, DIRC3, ENPP6, RFX1, RBFOX3, SLC6A3,
WDR46, LRRK2, ITPRID1, NFIB, PDE8B, NDST4, IGSF11, CCNY, OR8K1, PDE1C, BRCA1, NTRK3, CDH12, ASIC2, MROH2A, PHF1, PREPL, SHC4, DTX3L, ABI3BP, SGSM2, FBXL17, CDYL, LOC100132891, EXPH5,
FAXC, LARP1, FLT4, UBQLN1, INPP5E, FRMD4B, TARS3, APOLD1, APBA1, GLP1R, TTL, NRXN3, WDR11, FAM187B, PON2, AASS, ENDOD1, ZBTB24, THBS4, SPOCD1, MAP2K5, DNAH11, FAM178B, HFE, KCNIP1,
HIPK3, PRR16, ZNF839, TMEFF2, SIGLEC1, LRFN2, CNGB3, SPOCK1, ECSIT, ZMYND8, HABP2, DOK5, SAMSN1, AK5, USP45, ZFP57, HDAC4, TBC1D10C, THEM5, DSCAML1, PTGFR, AXIN1, SUGCT, COLEC12, TRIM37,
FUT2, DPYD, P2RX4, PRKCB, ARHGEF18, HS6ST3, MINK1, GRHL3, PACRG, TGM6, DOCK4, SLC2A5, PLPP4, HS6ST1, HSD11B1, FAT1, APPL1, FAM162A, FMN2, ANXA10, OSBPL3, C1S, RASGRP3, LOC284395, PLEKHH2,
KCNH7, ASCC3, FRMD1, ITPKB, KCNQ1, LRRIQ3, CHRM5, CIDEA, SYNGR1, DYSF, ZNF831, LOC285768, PDZD2, CDC50CP, C1orf198, WWOX, NCAM1, FMO5, TEAD1, MMP16, HIVEP3, SH3GL3, MAPRE2, LILRB2, PKIB,
MYO3B, FAM124A, ARHGEF26-AS1, LOC100505940, MYO5B, UNQ6494, GABRB2, WDR33, CYP2J2, LINC02898, CPNE4, ZNF366, RRP1, LARP4B, SLC25A32, CRACD, NBR2, RASGEF1C, KIAA1549, DAB1, NBR1, SEZ6L, MUC20, H4C8, SMAP2,
KATNBL1, NUGGC, SNX8, RYR1, TBXAS1, SSBP3, AGPAT3, CDYL2, CSTF3, SCHIP1, NEDD9, EPHB2, KCNA5, TNIP3, CREB5, ATP2B2, MTX2, SPATS2L, PDGFD, TOP1, MATR3, AUTS2, MRPL13, AP4S1, PRUNE2,
ERBB4, CEP128, LINC00518, NOX4, XYLT1, SPNS3, KSR2, KIF26B, ABTB2, ADAM33, HPSE2, PLS1, CD36, LOC400794, CCDC150, LRRC32, MTA1, IKBKE, LSM4, TNFRSF8, NEGR1, NRG3, CCDC172, PAK5, MCF2L2,
TMEM123, DGKG, MGAM, PCSK5, PPP2R5E, BARX1, SMOC1, SMG6, NALCN, FFAR4, AVEN, ROS1, ZNF638, WWC3, ALPK2, CABIN1, SGCG, PDE6C, DHX32, RORA, IFI35, NALF1, FANK1, C10orf105, WDR1,
TMCO4, RPL27, TLL2, GALNT18, TTC7A, DGKB, BCL2, CAMK1D, FLJ45831, SPOP, LHCGR, TRABD, SMAD3, RBMS1, SRR, PDE4B, SLC36A1, MDGA2, EML1, ANKRD55, C14orf132, F2RL2, SLC22A1, SIM2, ATP10B,
DTD1, ZDHHC21, CRIM1, LMBR1, RND2, GAREM1, MGMT, MTMR3, BDKRB1, ITPR2, TBC1D26, SWAP70, CHMP4C, STK32C, LRRC8D, PTPRG, CHAMP1, MEIS2, KIRREL3, CNTN4, ARHGEF5, PRPSAP2, TRAF3IP2, HSPA13, ITFG1,
HYDIN, LOC100507391, BTN2A1, HEG1, WNT9A, AHNAK, ZNF530, PARL, BCAT1, ZCCHC17, SLC7A7, ADGRB2, SEC23B, SGIP1, ADCY10, SHANK3, PIGW, SLC15A1, MTPAP, TIAM1, ZNF385D, SYNPR, EFCAB6, CTNNA2, LATS2,
GUCY1A1, MARCHF1, ABCA9, ADORA1, ATP6V0A4, ATP6V1G2-DDX39B, GABRG3, LOC100505478, TTC39B, HLA-DQA1, LSAMP, KCNB2, FAM169BP, DEPDC7, SCLT1, DISC1, CYP4F2, SLC25A21, SPMIP7

Link: http://jjwanglab.org/gwasdb/gwasdb2/gwasdb2/go_trait/HP:0000271
